GO term: regulation of DNA replication
Species: Candida tropicalis MYA-3404
Database: Gene Ontology annotations
Description: Any process that modulates the frequency, rate or extent of DNA replication.
Identifier: GO:0006275
Parent terms: is a regulation of DNA metabolic process
Regulates: regulates DNA replication
Aspect: biological process
Evidence codes: IEA electronic annotation

Genes annotated directly (1):
- POL30 (proliferating cell nuclear antigen): acts upstream of or within, IEA
